# hyperphosphatemia

Organism: Mus musculus
Source: Alliance of Genome Resources disease annotations
Evidence codes: IEA electronic annotation

A phosphorus metabolism disease characterized by hyperphosphatemia and abnormal deposits of phosphate and calcium in joints and soft tissues, results from abnormal phosphorus metabolism and has material basis in mutations in the FGF23, GALNT3 or KL gene.

Associated genes (1):
- Pth (parathyroid hormone): implicated via orthology, IEA based on PTH (Hsa), Pth (Rno)

Further genes annotated to more specific terms (4):
- Fgf23 (fibroblast growth factor 23)
- Galnt3 (polypeptide N-acetylgalactosaminyltransferase 3)
- Golgb1 (golgin B1)
- Kl (klotho)

Identifier: DOID:0050459
Synonyms: hyperphosphatemias
Parent terms: is a phosphorus metabolism disease
Child terms with annotated genes: hyperphosphatemic familial tumoral calcinosis (4)
